Organism: Homo sapiens
Source: ChEA3 tissue library, circulatory
Content: genes co-expressed with the factor in samples of this tissue

Co-expressed genes (300):
KRTAP20-4, OR2T34, TPRX1P1, OR51G1, KRTAP6-3, OR2T29, TRAV25, OR2T5, TRBV25OR9-2, IFNA14, CYCTP, DNM1P49, HMHB1, IFNA10, KRTAP9-8, OR7D4, REG3G, RP1-281E18.1, RP11-168J5.2, RP11-408E5.4, RP11-51L5.7, RP11-805L22.1, SOCS2P1, TRIM77BP, ZCCHC13,
OR10G1P, RP11-1H8.6, RP11-513D4.3, KRTAP4-4, OR4A11P, OR8B8, CRYGB, IQCF5, OR5BS1, GLYCAM1, KRTAP19-3, RP11-1166P10.8, SNX3P1Y, OR5A1, AC011513.3, OR51A7, OR52E2, RP11-88L20.1, OR7G3, AC007908.1, OR3A5P, SETD6P1, RP11-3M1.3, TRAV7, OR51S1,
OR56A1, HNRNPMP2, SPPL2C, OR13H1, TAAR5, CRYGC, S100A7P3, OR4K17, DEFB118, ZNRF4, OR5J2, PADI6, VN1R40P, GJB1, OR8B4, TEKTL1, OR51A4, RP11-583F24.4, OR5D18, CXorf66, OR1M1, OR4K14, RP1-81D8.5, KIF2B, MSGN1,
OR8K5, OR10D3, KCNK16, OR4S2, OR4X1, DEFB126, FAM181A, RP1-200G19.1, OR2T3, CCT8L2, FEZF1, MRM3P1, OR2Y1, OR4B1, SLC6A18, KRTAP10-2, CPXCR1, KRTAP10-8, HTR1A, TM4SF5, GPR31, ISX, MRGPRG, PRM2, RP11-293B20.2,
KRT76, OR4D6, NEUROG3, ACTRT2, TCP11X1, BPIFB2, KIR2DL1, CST9, CATSPER4, OR52A1, OR4S1, IGHV3OR16-15, AC104451.2, OR13A1, ANHX, FAM236A, ATOH1, KLK12, OR14A2, SLC6A19, KRT85, FRG2EP, RP11-216M21.9, OR10H5, NXF2,
CLDN25, KRT71, KRT33A, MRGPRX1, KIR2DL3, KRTAP16-1, IGHV1OR21-1, TRIM42, ZNF648, OR11G2, OR14K1, LMX1A, INS, NLRP4, RETNLB, HOXD12, OR5V1, CBY2, CYP2A7P1, OR6V1, CDX4, OR8G1, OR5AU1, GLYATL3, RP11-529P9.1,
AC004899.3, HTR3D, RFX6, OR10G8, OR6B1, OR2G3, FCN2, OR52E4, RNF17, TRAV1-1, OR4D10, OR1G1, EIF4E1B, RP5-859I17.3, VN1R4, LRRC52, OR51D1, FAM47A, LINC02572, DEFB119, MS4A18, LGALS16, KIR3DL3, OR13C2, TGIF2LX,
KRTAP10-4, PGLYRP3, OR10P1, WFDC10A, ALOX15P2, COL6A5, SLC22A12, LRFN2, OR4D9, OR4L1, FGF4, TFAMP2, OR56A3, GRXCR1, OR4M1, NEUROG1, CRHR1, RP11-257I8.1, TGM6, OR2AJ1, TUBA3GP, MORC1, PCDH8, RP11-1137G4.4, ADGRA1,
KRTAP10-7, TMEM247, OR6B2, LRIT1, ALPI, UMOD, MAS1L, CPLX2, ADRA1B, SLC22A7, MYF6, GPR25, AC213203.1, AVPR1B, OR3A1, TRAV29DV5, GARIN5B, GPR149, SPMIP7, ZNF971P, PRSS56, CLRN2, TBATA, GSTA3, RP11-1033H12.3,
PRG3, PRAMEF12, OR51F2, NPVF, AC254560.1, H4C7, OR10H4, PRL, OR52K2, BPIFA1, SLC22A24, CTC-575D19.1, GOT1L1, PITPNM3, LRRC30, PCARE, NUP210P1, NEU2, OR9I1, SIGLEC29P, TMEM174, SCP2D1, PSKH2, PDHA2, CRCT1,
OR2A14, APCS, RP11-351O2.2, OTOL1, AL022345.11, DRD3, SPATS1, TGM7, IFNA2, SERPINA4, OR10W1, OR3A4P, OR4K13, OR52E8, OR56B3P, KRTAP4-11, SPATA31D1, NKX6-3, CLEC6A, OR6K2, POU2AF2, LRRC72, RBBP8NL, TMEM202, OR2L5,
LCN9, LCE4A, USH1C, SPATA31E3P, ABCG8, SPINK2, RP3-461F17.2, LCN8, KRTAP10-11, RTL4, CT83, WBP1LP5, SEMG2, MAGEB4, TGIF2LY, PLSCR5, OR4K8P, FAM231B, LCE2D, SLC17A1, DSCR4, RTP2, OR52R1, SLC22A10, OR52A4P

Transcription factor: OLIG3 (oligodendrocyte transcription factor 3)
